GO term: internal N(7)-methylguanine-containing RNA reader activity
Species: Rattus norvegicus
Database: Gene Ontology annotations
Description: A protein adaptor that recognizes and binds an RNA molecule modified by N(7)-methylguanine (m7G), a modification present at internal sites of mRNAs and some non-coding RNAs.
Identifier: GO:0160089
Parent terms: is a protein-RNA adaptor activity
Aspect: molecular function
Evidence codes: ISO sequence orthology

Genes annotated directly (1):
- Qki (QKI, KH domain containing RNA binding): enables, ISO
